Organism: Homo sapiens
Source: Comparative Toxicogenomics Database

Marker or mechanism genes (74):
- NQO1 (NAD(P)H quinone dehydrogenase 1): PMID 16610002, 17405841
- IL1RAP (interleukin 1 receptor accessory protein): PMID 19784758
- ALDH1A1 (aldehyde dehydrogenase 1 family member A1): PMID 31651977
- TGM1 (transglutaminase 1): PMID 19784758
- ITGB6 (integrin subunit beta 6): PMID 18221819
- GABRR2 (gamma-aminobutyric acid type A receptor subunit rho2): PMID 19784758
- CXCR2 (C-X-C motif chemokine receptor 2): PMID 35961375
- NPC1 (NPC intracellular cholesterol transporter 1): PMID 24901380
- NRP1 (neuropilin 1): PMID 19784758
- SOCS3 (suppressor of cytokine signaling 3): PMID 19784758
- CYP1A2 (cytochrome P450 family 1 subfamily A member 2): PMID 12969438
- ACTA2 (actin alpha 2, smooth muscle): PMID 11738102
- GRK5 (G protein-coupled receptor kinase 5): PMID 19784758
- AHR (aryl hydrocarbon receptor): PMID 20961953, 8692887
- SULT1E1 (sulfotransferase family 1E member 1): PMID 25922074
- TM4SF4 (transmembrane 4 L six family member 4): PMID 17069928
- DDAH1 (dimethylarginine dimethylaminohydrolase 1): PMID 19784758
- GNG8 (G protein subunit gamma 8): PMID 19784758
- ABCB4 (ATP binding cassette subfamily B member 4): PMID 29808285
- ATP7B (ATPase copper transporting beta): PMID 21364284
- NR1H4 (nuclear receptor subfamily 1 group H member 4): PMID 22130247
- HK3 (hexokinase 3): PMID 19784758
- GPT (glutamic--pyruvic transaminase): PMID 25455894
- SERPINA1 (serpin family A member 1): PMID 17006946, 17659342, 3485248, 4117996, 5095241
- TYROBP (transmembrane immune signaling adaptor TYROBP): PMID 12651611
- ALAD (aminolevulinate dehydratase): PMID 24631795
- TNF (tumor necrosis factor): PMID 15946935
- MTHFR (methylenetetrahydrofolate reductase): PMID 16877991
- ALOX5AP (arachidonate 5-lipoxygenase activating protein): PMID 19784758
- SOCS1 (suppressor of cytokine signaling 1): PMID 15197228
- LAT (linker for activation of T cells): PMID 19784758
- IL9R (interleukin 9 receptor): PMID 19784758
- RAC1 (Rac family small GTPase 1): PMID 17058265
- OBP3: PMID 1715830
- RNASE6 (ribonuclease A family member 6): PMID 19784758
- COL3A1 (collagen type III alpha 1 chain): PMID 11738102
- ST8SIA1 (ST8 alpha-N-acetyl-neuraminide alpha-2,8-sialyltransferase 1): PMID 19784758
- MMP9 (matrix metallopeptidase 9): PMID 19784758
- ASS1 (argininosuccinate synthase 1): PMID 31651977
- CCR2 (C-C motif chemokine receptor 2): PMID 12845637
- SLCO1A1: PMID 22461449
- ENO3 (enolase 3): PMID 19784758
- SCO1 (synthesis of cytochrome C oxidase 1): PMID 23345593
- CD86 (CD86 molecule): PMID 19784758
- SOD1 (superoxide dismutase 1): PMID 17877538
- RT1-DOA: PMID 19784758
- ALPL (alkaline phosphatase, biomineralization associated): PMID 19784758
- CLEC4B2: PMID 19784758
- CCL2 (C-C motif chemokine ligand 2): PMID 17125873
- CCR1 (C-C motif chemokine receptor 1): PMID 19784758
- CRISPLD2 (cysteine rich secretory protein LCCL domain containing 2): PMID 19784758
- SERPINE1 (serpin family E member 1): PMID 29684222
- JUP (junction plakoglobin): PMID 19784758
- CD3D (CD3 delta subunit of T-cell receptor complex): PMID 19784758
- SORT1 (sortilin 1): PMID 28453831
- SRSF5 (serine and arginine rich splicing factor 5): PMID 19784758
- BCL2L1 (BCL2 like 1): PMID 19784758
- SC5D (sterol-C5-desaturase): PMID 12189593
- LTB4R (leukotriene B4 receptor): PMID 19784758
- AFP (alpha fetoprotein): PMID 16965562
- TREM1 (triggering receptor expressed on myeloid cells 1): PMID 12651611
- NOS2 (nitric oxide synthase 2): PMID 19784758
- CYP7B1 (cytochrome P450 family 7 subfamily B member 1): PMID 9802883
- HPGDS (hematopoietic prostaglandin D synthase): PMID 19784758
- HSPA1A (heat shock protein family A (Hsp70) member 1A): PMID 19784758
- IL1R2 (interleukin 1 receptor type 2): PMID 19784758
- CD79B (CD79b molecule): PMID 19784758
- TIMP3 (TIMP metallopeptidase inhibitor 3): PMID 19784758
- GGT1 (gamma-glutamyltransferase 1): PMID 19784758
- CCK (cholecystokinin): PMID 19784758
- HMOX1 (heme oxygenase 1): PMID 16964402, 17002867, 17275847
- INS (insulin): PMID 29684222
- APC (APC regulator of Wnt signaling pathway): PMID 35362542
- AMACR (alpha-methylacyl-CoA racemase): PMID 12512044

Therapeutic target genes (6):
- ASAH2 (N-acylsphingosine amidohydrolase 2): PMID 15946935
- CSF3 (colony stimulating factor 3): PMID 19429242
- HMOX1 (heme oxygenase 1): PMID 16964402, 17002867, 17275847
- IL11 (interleukin 11): PMID 16964402
- NFKB1 (nuclear factor kappa B subunit 1): PMID 15743782
- TXN (thioredoxin): PMID 16996028

Disease: Liver Diseases
Identifier: MESH:D008107
